Factor: SFPQ (splicing factor proline and glutamine rich) (part 6 of 6)
Species: Homo sapiens
Database: GTRD 20.06
Method: at least one ChIP-seq meta-cluster of the factor in the promoter, -1000 to +100 bp from the transcription start site

Bound genes, continued:
SRGAP3, WWP2, LINC01606, TRAJ34, WDR82, C2, AC023595.1, MAP2K4, RXFP4, ENSG00000237716, ENSG00000263345, ENSG00000270166, ZNF529-AS1, LOC102724849, ENSG00000187589, LINC02355, AF129075.2, NMUR2, FAM149B1, SHQ1, ENSG00000255513, TCEAL1, SLC39A13, ENSG00000229207, U2AF2,
ELMO1, TRIM4, RC3H1, RPL22P18, TEX41, HSF1, LINC00304, LCT, PSEN2, ARRDC3, TATDN1, POMZP3, SFPQ, FBL, LINC01414, GRIA1, ABI3BP, ENSG00000250129, ESRRB, UBN1, SNHG17, CHCHD5, RNU2-63P, ABCG1, B4GALT3,
SDCCAG8, AC087752.4, PPIP5K2, TACC3, CASP9, HSD17B14, STUB1, SEPHS1, RMI1, CORO7, IMPDH2, LHX1-DT, HLA-F-AS1, NFX1, ENSG00000241788, CENPH, USP36, CDK5P1, ENSG00000225947, VAV3-AS1, NPHP3-AS1, ENSG00000270347, NEDD9, AL136368.1, MYPOP,
RIPPLY2, RAB30, ENSG00000258316, CMPK2, MIR3651, GNA12, RCC1, B3GALT1-AS1, ESD, ZNF516-AS1, VGLL1, ZNF106, RNU4-9P, ENSG00000250049, ENSG00000213362, MC3R, CD72, CRIM1-DT, LINC01947, PPM1E, LOC100421527, ANXA1, DCLRE1C, CDK16, TRERF1,
AC084864.1, ENSG00000258325, MRPL20, MIPEP, SLC25A14, BBS10, NXPE1, ATG5, ENSG00000226415, ATF7, CNOT6L, NRDC, ID2-AS1, AL360175.1, INTS9, NFKBID, AMACR, AC087761.1, TDRD7, SLC43A1, UCK1, HP1BP3, CCDC150, RNU6-833P, RPL31P8,
RASGRF1-AS1, RNU6-1145P, MME, GCLM, LBX2, CPM, CYP19A1, ENSG00000275361, MBOAT1, LOC124900247, ENSG00000280344, ENSG00000253605, SPARC, LOC442427, NXPH1, ENSG00000260174, MIR4734, FKBP2, TRMT1, ENSG00000251440, SLC2A4RG, ZNF674-AS1, ENSG00000146147, ENSG00000227893, CNNM1,
PGRMC2, SLC25A16, ENSG00000259707, PHGR1, AC019254.1, UHMK1, ENSG00000234337, CLSTN1, ENSG00000225585, TRAV38-2DV8, HDHD5, HOXB-AS3, MFAP1, AL109659.2, EP400P1, ENSG00000224172, RSRC1, ENSG00000223657, NBPF15, MAP1LC3A, FAM222B, AC011726.2, RPL21P42, EPS15, GLB1,
ENSG00000234091, DPY30, FIGN, ENSG00000232457, TSHR, SSMEM1, ENSG00000234927, UBE2F, ALG1L8P, ENSG00000205622, ENSG00000232882, AC009403.2, INHBC, IDH3B, RN7SKP261, ENSG00000266994, ENSG00000236731, MED30, NFYA, ENSG00000225069, PTMA, HLA-DMB, ZNF594-DT, TNFAIP2, KRT81,
INTS5, RNU4-28P, PROM2, AC084291.1, MIR4463, ENSG00000271889, ACTMAP, PXMP4, LINC01960, MIR6076, ENSG00000257896, RPL41, RN7SL328P, LINC01020, MST1, SHARPIN, CLSTN3, TESPA1, TAF1L, ENSG00000270892, ECHS1, ENSG00000237308, RN7SL62P, ENSG00000234800, DDX5,
UBR4, CCDC163, AL354733.2, MIR4754, TM2D3, LRP3, SRCAP, COPS7A, LDHAL6B, CIAO3, UTP23, CYP2S1, PIK3CA-DT, SHC1, C16orf46, SLC25A10, ENSG00000182965, EIF4BP3, CLPSL1, OR11G1P, MYH14, DNAJC5B, PRPF38B, ENSG00000243027, ZNF483,
ENSG00000242960, TMEM259, MBOAT7, FXYD3, SRSF8CP, ENSG00000239408, SEC63, ENSG00000253218, ENSG00000234008, SHMT2, SLC22A20P, RPL7AP19, PLA2G4F, MRPS6, NSDHL, BTBD1, MIR1302-3, DONSONP1, RGS17, MRNIP, ZRANB3, USP30, CTSK, SFXN1, ENSG00000259709,
ENSG00000280034, SNHG21, ARMC6, SLC39A10, LHFPL7, AC073862.1, PLEKHD1, AKAP19, FAM217B, SMG5, LINC02199, ENSG00000270084, ENSG00000232230, NLGN2, LINC01744, RBM45, PAX5, PLXDC1, DDX4, AP002478.2, RHD, IL7, IQSEC3P2, AP3S1, MDM4,
RPL17P21, DNAAF19, ZNF558, ASB2, LINC01356, IL36RN, CTBP1, TMEM248, RNF214, TMPRSS12, SUGT1-DT, H3C1, PPM1F, ENSG00000218027, EXOC6B, UBC, ENSG00000269516, DMAC2L, STRBP, ENSG00000259273, AL358473.1, AL031598.1, LOC100289470, ARID3C, ENSG00000250385,
ATP6V1C1, TMEM18, ENSG00000241695, RALGAPB, CCDC148, RNU6-158P, ENSG00000248830, AP006287.2, DUBR, ENSG00000270993, AC100830.3, GPANK1, RNU2-17P, TUBB4B, MTMR14, ENSG00000216775, AC011445.2, RNA5SP273, MARK2P5, CHPF2, GHDC, TOR1AIP1, ENSG00000232736, ENSG00000248745, RN7SL83P,
AL353708.3, AC004597.1, CXXC4, PLEKHH3, BCL6, ENSG00000250448, ENSG00000273129, CLPS, SEZ6L, HSP90AB1, NDUFAF6, CHAF1B, RN7SL368P, USP6NL-AS1, PALD1, ENSG00000243024, FAF2, ECI2, ALKBH2, ENSG00000260165, ENSG00000279884, LRRC71, LILRB1, ENSG00000258038, STARD4-AS1,
ENSG00000253111, TMEM81, RNU6-1206P, ENSG00000236539, ENSG00000259589, LOC646665, ENSG00000270897, IGLV5-45, AC069185.1, TARS1, ZNF513, ZFP42, NAT10, SCUBE1, ENSG00000272086, AC010551.2, ATPAF1, ENSG00000269547, UGT3A2, GOLGA7B, USF1, SPMIP3, NOS1AP, RAD23A, ENSG00000201510,
KPNB1-DT, NPDC1, AC025822.2, ENSG00000239559, LAP3, NKAIN1, STRIP1, CD276, E2F2, APLF, KCNH5, DPF1, SLC66A1LP, GRIN1, FGD4, PTPRU, ACSL1, LOC124902108, WDR12, RABEPK, GRK6, PTS, ENSG00000249338, PDE4DIP, ENSG00000249485,
ENSG00000276294, CDKN2D, AQP11, RPS13P8, HAUS2, KRTDAP, SUGP1, AL137798.1, CGGBP1, XPNPEP1, DHX36, RPP40, NDUFB2-AS1, PXDN, PPIL2, ENSG00000266960, ZNF542P, NEMP1, DDX46, HAUS5-DT, NDUFV3, MYRF-AS1, RPL7AP27, EDN3, LINC01569,
ENSG00000254079, TOR1A, ENSG00000228683, PPM1B, FADS2, AC091180.4, PCBP1-AS1, AP001625.1, H1-10, RBBP8, EOLA1-DT, PCNX3, RAD18, ENSG00000262623, DDX59-AS1, CAPRIN2, AC087752.3, SF3B1, ENSG00000213786, TARID, SEM1, MIR1244-2, LRRC70, FANCI, FAM110D,
ENSG00000231837, MAP4K5, DHX38, RNU7-10P, ENSG00000225603, AC010320.3, RPL32P29, AZI2, FAM131B-AS2, RN7SKP289, OR4G6P, CCT4, RNF40, ENSG00000233974, GTF3C2-AS1, ENSG00000270316, EML5, HOXA-AS3, DDX23, LOC101927259, ENSG00000270753, RFK, DUSP29, LINC00879, AC023830.3,
ENSG00000228674, ENSG00000249353, ENSG00000239293, VOPP1, ENSG00000250825, ENSG00000253395, CEP120, C11orf24, WBP1, DMAC2, ENSG00000250222, AC021016.3, ENSG00000205361, ENSG00000235102, IFITM1, ENSG00000220960, SOX9-AS1, KRT80, WDFY3-AS2, ENSG00000254305, FRMD3, ENSG00000264345, LRRC58, TFRC, ALG5,
MANSC1, LOC107985453, RPL9P3, AC011676.4, ACKR3, STXBP5, HAL, PPIEL, AC016738.1, CHRM3, B4GALT4, ACP1, ZNF467, SLC28A2-AS1, LINC01788, AC091946.1, ENSG00000252230, SLC2A6, CIAO2A, LINC02200, ZNF143, SESN2, ENSG00000256293, SNX30, ENSG00000258568,
SNORD15A, STT3A, KLKP1, SNTB1, AC080188.1, AMIGO2, CSNK1A1P1, USP27X, AC073288.1, KRT72, RRAGC, ZNF547, LOC101927896, SSTR3, PTGES3, POLR3F, LOH12CR2, Z99916.3, ENSG00000261317, AL355314.1, LINC02392, KCNJ14, RNU6-90P, GET1, AC020661.4,
PAX6, HERC4, LOC124903590, GRINA, TMOD3, EEIG1, FMO9P, PSMB3, COL16A1, MR1, VWDE, AKAP2, FAM240B, METTL25, HEATR6, TMED3, ADAM3A, FAM78A, MARCHF10, LINC02516, ENSG00000225099, MPV17L, AC135178.4, RITA1, AIFM1,
SLC16A6, MEF2A, GRB10, ENSG00000221753, GRK5, C1orf185, EEF1AKMT1, IMP4, NAV3, FBXL6, ENSG00000237331, TSSK4, USH1C, SNORD13D, AC008429.3, SNORD92, IGFBP5, ZDHHC19, SIGIRR, AC011632.2, ENSG00000258064, IQANK1, ENSG00000267426, FIP1L1, LOC100422418,
TRIM3, PLB1, ZNF224, ATIC, ZNF292, ENSG00000282206, FLOT2, DMTF1, RNU1-88P, NTN3, ALKBH5, SBK1, MT-CO3, EPRS1, CLDN12, SSR2, NAA50, ENSG00000279930, NXPH4, ENPP7, CWF19L1, RNU6-762P, ENSG00000236165, ENSG00000271991, FAM193B,
AC020910.5, ELFN2, CLLU1, DOC2A, ENSG00000224713, PTPRT, PRKRIP1, RNU6-906P, TM9SF3, NIN, MIAT, ENSG00000235159, IGHA1, CCDC12, FABP12, ANGPT1, USPL1, GFI1B, ENSG00000250341, RHEX, TCERG1L, ENSG00000239552, CATSPERD, IFI27L1, AOAH,
PDE7A, TNFAIP8, NLGN1-AS1, LOC643307, ENSG00000279901, KIF17, ANKRD40, AC068205.2, ENSG00000258463, LINC01426, ENSG00000224192, ENSG00000251254, RNA5SP358, ELF1, NXPE3, MOV10, ENSG00000279963, RELL2, STXBP4, RBM7, NTNG2, ENSG00000281584, RNU6-401P, NUDCD3, AC233280.1,
ADGRD2, PSMA6, ZNF786, TANGO6, SPDYA, AC037487.2, NUMA1-AS1, RPL23AP57, TMEM108, ALAS2, LOC100287290, LETR1, STAG1, PLBD2, RGPD4-DT, NEFHP2, ENSG00000166848, CDKAL1, TMEM250, DNAJC14, SACK1A, AC110769.2, RNU6-781P, EZH1, STAT1,
LINC00216, ARL16, CXXC5, BX640515.1, TTC39C, CDAN1, MRPL22, DNAJC18, TMED6, NEB, LINC02983, LINC01770, ZACN, SAMD15, MIR4488, AC013394.1, ENSG00000228076, ITGA4, MAP6, RNA5SP198, PTOV1-AS1, SERPINI1, YKT6, MARK2P10, FAM186B,
AC003986.3, RGS10, LINC00467, EMC10, PCDHB16, STX1A, LOC102723536, ENSG00000270607, ENSG00000280380, STIM1, AL161937.1, NUP107, UBL7, SLC26A3, RN7SL470P, TOMM34, LOC107986749, NKAIN4, RNA5SP18, SLC5A9, RNA5SP185, EPS8L2, DAO, ENSG00000267179, SPRED1,
SARDH, NCLN, RPS27P22, CABLES1, AC115102.1, MIR600HG, POLE2, ADIPOR1, KARS1P2, AL031722.1, AL049777.1, ENSG00000244559, ENSG00000188086, PTGFR, SETP11, TPM1, DENND2B, AC004771.3, PPP2R2D, RPP38, NAPSA, SLC25A15, ENSG00000186184, CNR1, DHX40,
KDSR, RASGRP3, ENSG00000259106, COL18A1, MRPL27, EGR3, KDM2A, DDB2, SPATS2, EXOSC9, ZSCAN26, AC010761.1, ZNF398, ACTR3BP2, ENSG00000226142, ST8SIA4, ENSG00000246451, SBDSP1, KIRREL3-AS3, STXBP3, NRIP2, AC078980.1, GRAMD1C, AL359878.1, RNF220,
CFAP61, ENSG00000264538, L2HGDH, ATP9A, GREB1, SYNCRIP, HLA-J, BX649601.1, MED28P3, MEGF10, HDAC2, NDUFB4, SLITRK3, ENSG00000250061, CKS1B, AC078909.1, ENSG00000261268, ENSG00000219797, COPS5P2, PDHA1, RASGRP2, PPP1R13B, SCARB2, UPF3B, MOSPD3,
NAPA, ENSG00000226419, PTPN23-DT, RPL7P51, ENSG00000213673, AC087388.1, ENSG00000256103, PPFIA2, HPCAL1, ENSG00000259039, ENSG00000257319, ERCC1, MIR6833, ERP44, MTND3P23, RASAL1, AC013553.3, CRELD2, EPHX1, NDUFS8, AC005291.1, MT-TY, DIS3L2, FAM3C, KLHL21,
MBLAC2, HMGB3, AL391869.1, DNAJA4-DT, RTEL1-TNFRSF6B, CNTN4, ELOF1, SNRPC, FBXL19-AS1, KIF18B, RNU6-174P, AC007336.2, ELOA-AS1, NENFP3, PFKFB3-AS1, ZNF653, TOX-DT, STAT4-AS1, ENSG00000256030, PTDSS2, ENSG00000223625, CSNK1A1L, DNAJC1, ZNF667, C1QTNF9,
FAM217A, ENSG00000257539, ZNF773, ZNF644, ENSG00000199880, NDUFA13, CIT, BEND4, RNA5SP444, FMC1, AC005730.3, H2BP6, SSBL5P, LINC00484, RPS27P26, RNF44, LOC107986453, AF181450.1, LMAN2L, RN7SL538P, MYL12-AS1, ENSG00000279033, TDRD15, AC023034.1, ENSG00000271235,
ENSG00000240761, ENSG00000253320, FGD2, ENSG00000257622, NOS3, RNU5E-1, ENSG00000279620, LOC100128674, KRABD3, POLE3, NAIF1, TRIM14, PATZ1, TRBC2, DCLK1, QPRT, GAR1-DT, LOC101927793, AC098934.4, AC015813.1, DGCR2, ENSG00000239265, ZC3H15, ZNF716, PITPNB,
ZNF174, AC073987.1, ATP6V0D2, KHDC1-AS1, ENSG00000270427, NUDT21, ENSG00000277968, FARS2-AS2, MIR526A2, LINC02048, SLC29A4, KIAA1143, CALHM2, FHAD1, PNISR, PSMC6, ENSG00000254348, OR2U2P, ENSG00000279892, ENSG00000272679, DNAI4, CT45A1, TANC2, CANT1, AC004771.4,
KIF2A, ENSG00000218073, MS4A18, PTRH1, JMJD8, LSM14B, KEAP1, ENSG00000225031, H3C10, TRAF3IP2-AS1, RN7SKP46, POLR1HASP, GRK3, METTL4, NR2E3, COX16, VCP, AC073333.1, SNX31, KIR2DL3, AL590378.1, CCT6P3, RUSF1, AP003064.1, GSG1L,
LOC124900423, BLOC1S3, ENSG00000245059, SLC4A1AP, LOC100287498, ENSG00000278655, PPP1R13B-DT, PURB, CDH4, ZNF232-AS1, AC113347.4, SCMH1-DT, STRA6, ENSG00000213866, VRK1, WDR1, FSBP, ENSG00000244490, CREB3L2, ENSG00000248293, CNOT9, DSTYK, RNF135, IGLV11-55, AC068389.1,
RN7SL646P, AC007038.2, ZNF675, CATIP, MARK3, MMP11, SLX4, MIR100HG, BEX5, ENSG00000235813, LIMS2, ING2-DT, PISD, PIKFYVE, PIK3R1, DNAJC12, ENSG00000224410, AC104232.2, MRPS22, BALR6, NTN4, RPS3P7, AC121338.2, ENSG00000260338, ENSG00000220745,
MAK16, MIR1275, C8orf88, ZNF337, CEP44, ZNF185, ZNF449, RNU6-957P, ITGA10, AC007620.2, BRPF3, CT75, ENSG00000220157, ENSG00000236012, HJV, CIITA, MPRIP, PRMT6, CXCL16, IL20RA, ENSG00000249271, ENSG00000270236, CDC42EP4, TRAF3, PPME1,
CAGE1, SLITRK2, AC019209.1, RNF103, AC079305.1, ENSG00000272524, ZNF175, PATL1, PINK1, TMPRSS13, SAMHD1, ANP32B, KDM5B, CCT3, DIP2C-AS2, DNAJA2, ABL1, ENSG00000271418, AC012676.4, FNDC10, CAPZB, PSMD6-AS1, POLR2L, ENSG00000279002, TTC39A,
ENSG00000255444, ITFG1, FBRS, RABGGTA, LINC02024, CHIT1, LRRC10B, CERS3, GPD2, OAZ1, PLCH2, LCEP2, ENSG00000280429, SLC35G1, DDX31, ENSG00000230024, ZMYM3, TSPAN5, LY6G6F, ZNF723, ENSG00000251285, NOC2LP1, ZNF230, FAM163A, LOC124905290,
LINC01168, TNIP3, CTNNA1-AS1, MPC2, TAL1, SRSF3, RPS26P27, RNF166, GPATCH8, SRP54, ENSG00000225811, CNGA4, CCHCR1, MEIG1, ESYT2, CCDC28A, PRLH, MRRF, VPS51P18, LRRC26, DAGLB, NR1I2, C2CD2L, ENSG00000259319, UCHL5,
LINC01126, ENSG00000228548, CCDC77, UBE2J2, ENSG00000230300, ENSG00000226972, CALCB, SNAP25-AS1, ARPIN-AP3S2, ENSG00000236527, LAMA5, CHD1, AP5Z1, OR11M1P, FBLN7, ENSG00000255222, RBBP8NL, TTC6, ENSG00000272869, UBE2C, NCAPG2, SNRPA, ZMIZ1, DENND2D, ENSG00000234922,
RNU6-969P, NPLOC4, LEFTY1, ENSG00000243038, AC108515.1, CD46P1, UBQLN1-AS1, MSANTD4, AC079305.3, EDIL3-DT, GSN, TMA16, ENSG00000258967, TRPV1, PNPO, BGN, ABCC8, RNU6-790P, FBXO48, CBFB, SUPT3H, ABCA10, MIR3120, GARS1, COX15,
ENSG00000266929, LSM4, MIR3145, KCTD19, LSP1, ZNF862, AL358115.1, MTRES1P2, LAMB3, ZNF512, DISC1-IT1, MICU2, ENSG00000257865, GALNT13, ENSG00000237141, HAUS3, ENSG00000255063, SRSF6, AL512357.1, BTBD16, CORO1A, TAS2R31, NFATC3, ENSG00000229172, CIMAP2,
KLHL6, ENSG00000257350, RN7SL379P, PFN1, PRDX5P1, SIAH2, ENSG00000176659, SNX27, ZNF80, PICALM, SLC34A2, HOOK2, USP17L18, LST1, PPFIA2-AS1, RPS3AP12, WDR81, AC004832.5, ENSG00000270422, RNU6-10P, MYEOV, OR2H4P, ENSG00000271219, ENSG00000229738, AF230666.2,
ATP6V1G2, CDH1, XRCC5, NSUN6, DNAJC10, MOK, ENSG00000259132, LAMP5-AS1, STAB2, APOBEC3F, TAFA2, NFE2L1-DT, MVD, AC074183.1, HDAC9, SPON2, RECQL4, GEMIN4, CAPN3, KMT5B, LNCROPM, BCL2L11, MTDHP1, PSMD2, NOP58,
GLRX2, TCAF1, TERF1, SNORD42B, CSNK1D, ENSG00000250329, ENSG00000227799, BUD13, ENSG00000272269, PBX2, NSUN2, PHB1, MAP4K4, C9orf153, LOC105372165, NCSTN, CLTA, HTRA1, INTS3, AL390860.1, RNA5SP182, MAFB, ERC1, COMMD3-BMI1, RAD51-AS1,
CEP76, ENSG00000232518, AP001160.3, COQ8A, Z94721.1, COBLL1, TLK1, AC010307.3, ENSG00000258578, ENSG00000228242, BMPER, AUNIP, DDX19B, RPS24P10, ENSG00000280092, DENND1B, ENSG00000215023, TPPP, AC008799.2, RNF212B, CRB1, LOC101928596, RNU6-741P, ENSG00000234680, XRRA1,
PCBP4, ARID1A, ENSG00000280850, FGFR3P2, RGL2, LOC101928401, SLC13A3, USP8, EDRF1, HSPE1, CIDEC, LY6K, ENSG00000270587, TBX6, WDR74, CHRNA10, MLX, AC089987.2, LINC02443, VPS4A, NKILA, AL008638.1, CCT5, LINC01036, LOC100420466,
TRAV17, RPH3AL, TPRKBP1, LNPEP, ENSG00000278217, LOC124905170, AC099343.2, GRXCR1, GABPB1, AC013727.1, NUCLEOLIN, APBB2, RNU2-14P, ERICH3, AL139099.4, LOC100130331, DPH6, GXYLT1P6, ENSG00000179082, CLK1, PIP4P1, ENSG00000279483, IL31, TMEM256, RNU6-707P,
SAR1B, RNA5SP357, ENSG00000122043, BAIAP2, COMMD3, ACTG1P21, ENSG00000273154, ENSG00000223485, RPLP2, RPL10P12, ZNF490, RPL17P20, UBE2V1P4, ASS1, EDA, SNORA70J, ENSG00000225071, MCHR2-AS1, THSD7A, ADH6, SLC22A25, CR1L, MYO9A, WDR5B, GPRC5D,
STRN, ACSM6, GSPT1, NDUFAF3, LINC00523, ADAMTSL2, THBS4, ENSG00000237629, MIR4500HG, PGDP1, SLC22A1, TMEM44, ZFAT, PRSS8, SLC16A7, RPS17P7, DAB2IP, GLT8D1, KIAA1671-AS1, TSC22D1-AS1, KANK2, ENSG00000242759, RNA5SP85, SHISA6, ENSG00000270822,
TAF10, TAX1BP3, PTGIS, FCHO1, RNA5SP327, SEPTIN5, NDUFS5P2, TEAD1-AS1, RNU6-1116P, NKTR, CHCHD6, ENSG00000255581, PRKCSH, ENSG00000256083, ENSG00000259557, AKT3, RNVU1-6, PTPRK, SLC38A2-AS1, DHRS2, ANKRD23, C16orf54, PUS3, SNX24, ZNF260,
EIF1AD, ENSG00000233203, AC114808.2, SLC30A6P1, ENSG00000232508, SNRPB2, ENSG00000270866, ENSG00000280137, SLC37A4, HACL1, ATE1, ARL8B, AC090236.2, ENSG00000213122, SCAND1, SAMD3, LYPLA1, MED28P6, PRDM5, LOC102467226, MIR8089, JHY, KCNC4, PIP4K2A, IQCC,
ENSG00000272172, SUPT4H1, RN7SL840P, SDHAF2, ENSG00000233278, AL592309.2, GALNT12, RNF169, CDK14, ENSG00000215546, CACNG1, GRPEL1, AP003471.1, ENSG00000224311, ENSG00000182814, F8, SESN1, ENSG00000214041, SNORA26, ENSG00000243352, ADGRA3P1, LOC101928266, CPNE3, PPP1CA, MIR4530,
MCM8-AS1, ENSG00000279592, SLC16A12-AS1, ENSG00000255642, SLC35E3, DNAJA2-DT, KPNB1, SLC12A2, AC068234.3, PLEKHJ1, CFAP410, ENSG00000259369, COX7BP4, IFT74, KIR3DP1, ENSG00000262560, IL1B, ZNF567, ENSG00000219163, TOMM7, GNAQ, FZD5, TBC1D24, SNX19, PCDHGC4,
LIAT1, SYCE2, ENSG00000272162, SDHAP2, ENSG00000265313, ENSG00000261029, TTPAL, ENSG00000249465, BRAP, RN7SL178P, RBM27-POU4F3, AP005121.1, MSL3P1, MIA2-AS1, CLPTM1, SCAMP5, ENSG00000259900, C12orf57, PRAMEF19, CYB5R4, ENSG00000232505, ENSG00000279233, IPPK, FBXO46, CCDC17,
RDH11, RNU5A-1, INTS6P1, MEIS1, ENSG00000280353, ENSG00000256847, LINC01925, SF3B3, CELSR3, RNU6-1189P, ENSG00000235944, F12, TXNIP, DPM1, ATG4D, TP53INP1, RAB5B, TOB1-AS1, USP29, LINC00710, ITGA11, SNHG7, ENSG00000231516, RPS15AP32, RNU6-615P,
PUDP, OTUD7A, MRPL46, PRKAG1, AC026471.5, POLR2B, ENSG00000261130, ATP6V1A, TMBIM1, PYDC1, RRP36, RANBP3, NCAPD3, NOX5, ENSG00000269352, TTC36-AS1, RPL19P14, ENSG00000223621, RNU6-25P, LRRC20, GJD4-AS1, SVIP, ASH2L, RPL34P13, ENSG00000258541,
NXN, TRPM8, LINC00327, BICDL1, ENSG00000256861, TNC, SPCS3-AS1, MAIP1, ENSG00000258357, GPX4, PLCG1-AS1, MIR6781, AP000873.3, PTPN21, INTS14, NEK2-DT, TRIM50, SCN8A, SCARNA16, AL353803.2, CRTAC1, CD163L1, KRTAP12-5P, DLAT, GPAA1,
ENSG00000225839, ATP8B5P, ENSG00000234017, WDR87BP, ENSG00000227775, TASP1, SH3BP5, LINC02855, TECPR1, YWHAG, TPST1, FEN1, C5orf58, AP001157.1, IQCN, STK38L, ACTN4, NFYC, RPS3, ENSG00000243007, PPP1R14B, PSMA5, DBF4P3, LOC124904154, ARL3,
RMRP, MT-TF, MORF4L2, ABCD1, RPL36AP45, LMAN1L, ENSG00000266473, SLC35F5, BPI, RPL32P3, PRCP, CCDC149, RN7SL728P, PIM2, FSHB, DNAJC3, MTREX, GCAT, ENSG00000220804, ENSG00000217801, SSR4P1, UBAP1, RPS15P6, ADPGK, ITGB6,
ENSG00000213045, ENSG00000248156, GOLPH3, ARTN, ENSG00000236847, ENSG00000279538, LMO3, TMEM91, TEX55, BBS2, INTS12, LINC00628, NEDD1, SCGB1A1, SZRD1, MSC-AS1, SPINK4, FAM120B, LOC124900323, ENSG00000282278, LTV1, AC007014.2, ENSG00000229550, AL360089.1, CREBBP,
MIR575, SUGT1, ZBTB24-DT, ENSG00000213667, ENSG00000272800, NIFKP4, DAGLA, TMEM62, MLPH, ST13P17, TMEM69, TRIM67, CETN3-AS1, RAB31, IPO8, CTXND1, ENSG00000219891, ENSG00000256646, GMPR2, ENSG00000253603, OXA1L, LINC00311, REPS2, SHC2, ENSG00000229989,
DDX28, LRP1, SVIL-AS1, PSD3, MIR4279, RPS15AP19, ENSG00000280561, FKBP15, SLC49A3, CELF2, TMEM109, AC078846.1, MIR4479, AC022211.3, MPO, SLC25A51P4, GGNBP2, MAGI2, GNG4, ENSG00000250400, ZNF41, MRPL36, CTC1, WNK1, AL589765.4,
NDUFS3, ST3GAL5, LOC124900349, SCFD1, SEPTIN7P12, PPP1R21, TTLL9, B3GAT1, CSRNP3, SIGLEC15, ENSG00000233020, DDX51, ZNF791, SIKE1, ENSG00000253618, snoZ196, LINC00540, SBNO1-AS1, RNU6-612P, IKBKE, EMG1-1, RN7SL123P, CCDC124, MGAT5B, LOC124905092,
AC034223.1, PECAM1, ENSG00000253477, ULK4, SMAD5, RN7SKP193, RPSAP5, ENSG00000275348, COPB2, LOC124903615, AL136322.1, SDF2, AC012442.2, ENSG00000267120, ENSG00000229161, ENSG00000255339, ENSG00000280134, AL132655.3, CHRNB4, RNU6-1048P, LANCL2, MIR4258, MYRFL, LARGE1, LIPT1,
SV2B, COX17, LINC02930, AL365204.2, ENSG00000250645, NR4A2, STPG2, METRNL, MPPED2, ENSG00000260274, ENSG00000169093, AC004803.1, AC002470.1, C1orf198, AC092542.1, LARP7, ZBTB7A, ARHGAP36, FCAMR, PRADC1, AC027018.1, ENSG00000281325, RN7SL793P, LOC124900383, ANXA13,
AC007283.1, ENSG00000273259, RPL23AP94, RPL7P57, CIROP, ROCK2, ENSG00000228041, IFNG, CAP2, ZNF17, PRAMEF31P, VPS52, FAM187B2P, GPR15LG, SCPEP1, PTPN9, ENSG00000253721, PEX7, TEP1, ENSG00000217786, FTLP18, RIPK2, CACYBP, WFDC3, TSTD2,
TRAJ55, DNAJC21, TRAV12-1, WSCD2, ENSG00000227702, AL157904.1, MIR4516, ACTR10, RN7SL494P, AC105137.2, OR2AE1, PAQR5, MTHFD2P2, SCCPDH, AVL9, MIRLET7IHG, TXNDC5, RNA5SP124, AC004852.2, AC090164.2, LOC101929408, LINC02704, NXT1, PSMB5, RADIL,
CHCHD10, TRIR, MYO3B, CYP1B1-AS1, ADCY3, PDGFRA, AC022558.3, SYDE2, ENSG00000218180, MTCO3P46, NUDT18, MIR646, IRF2-DT, LNCATV, ENSG00000253445, AL096799.1, KRT19P2, CPLX2, N4BP2L2, AC243547.2, TUBGCP5, TLN2, MYBL1, RAPGEF5, TMEM63A,
RN7SKP11, AC106795.2, PELP1-DT, PDE7B-AS1, RNU6-450P, CT70, TMEM39A, PIAS4, AGO4, MBTPS2, NIFKP6, PILRB, DAP3, RPL21P60, PTBP2, ZFAND5, TRPC1, ENSG00000215452, DYRK1A, AL023581.2, OLAH, PSD4, RPL27P8, RN7SL516P, AGAP2-AS1,
MTND4LP11, AP2S1, CARD14, KIF21A, RNA5SP132, RNA5SP240, TMEM114, EREG, ENSG00000229761, LINC01679, LINC00114, CWC25, ENSG00000232503, GPR171, RNU6-556P, SETD1B, HSPBAP1P1, LOHAN2, RPS24, NMD3, LINC01915, ATF2, LGALS7, COQ5, CCDC106,
AP003469.3, LINC01159, RMND5B, ENSG00000249421, SCARNA12, CACNB2, KRT8P43, DNAJC30, AL591643.1, PARS2, RNU6-370P, ZNF212, RPL26P32, P4HB, TRMT2B, ZSCAN16, HEXD, MTRES1, AC114956.3, BEND6, MAD2L1BP, ENSG00000159216, PAIP2, POLR3H, ENSG00000230641,
ENSG00000223479, ENSG00000233871, APTR, SPART-AS1, AC015674.1, PNLIP, MAP1LC3B, FGF8, LETM2, ALPK1, TMEM244, ENSG00000227962, AFDN, RBFOX1, ST6GALNAC4, KYAT3, ENSG00000240404, FTH1P10, TPCN1, FANCD2OS, ENSG00000225302, SOX2-OT, DCXR, CCZ1P1, TBCA,
SYT1, MTHFSD, LOC100652758, THAP4, SMIM3, ZFP30, ATP8B4, GTF3C3, ENSG00000239985, ENSG00000180105, MIS12, AC110011.1, STOML1, PIK3CA, DPEP1, LINC00612, CRYGN, TCOF1, BMS1P4-AGAP5, ENSG00000253125, MED7, ENSG00000271404, ZNF646, RNU7-14P, ENSG00000279809,
RNF144A, ENSG00000258930, ST8SIA1, ENSG00000226976, JCHAIN, IDS, SCN1B, ENSG00000267334, ZNF747-DT, LOC100420765, ENSG00000213295, UVSSA, PEX13, ENSG00000226361, H2AC21, RNU4-66P, MSANTD3, LINC02613, MTND5P31, PTPN14, AL110115.1, SNORD118, ENSG00000237978, TOR1B, DCP1B,
ARL6, GSTZ1, ENSG00000238063, BMERB1, ENSG00000229140, ENSG00000260081, SLC4A7, PROZ, SAYSD1, AL591767.1, AC009133.2, IPO4, POLG, DDX39B-AS1, WDR36, CLDN14, EIF2AK3-DT, CDH9, NBPF12, LTN1, ENSG00000280367, LINC01791, AL137804.1, ENSG00000267767, STAG3L5P,
ENSG00000272146, SCAF4, IFNL4P1, ENSG00000235438, LINC02900, SUMF2, ASL, PIERCE1, SMG1, MED8, PNMA8A, LMLN, ACP4, PCSK1, ANXA2, PPP2R2A, ENSG00000219039, HSD17B4, MIR4462, TOP3A, GCC2, ENSG00000125695, VPS29, ENSG00000260092, RAB26,
LINC00940, ITPKB-IT1, U3, FBXL15, LRMDA, LINC00994, SIGLECL1, ZNF20, MICAL2, ENKUR, ENSG00000257773, CLK3, TMEM78, AC018953.1, DHRS4, MIR6504, ASS1P3, LOC124900183, USP14, PGC, ATG3, TMEM183BP, PER1, GALNT2, SLC7A1,
ENSG00000236569, SCYL1, ZNF620, DHX9, SSPOP, NPHS1, CENPV, ENSG00000227055, MAF1, SH3PXD2B, MYF6, CIMAP3, RBM4B, BHMT, NDUFV1-DT, SNORA78, C12orf60, KIAA1755, CHGB, MAP3K10, ENSG00000218672, AP001062.3, GMEB2, RNU2-71P, TIGD5,
PTPRVP, DNHD1, SPRING1, PRRC1, ENSG00000254183, ENSG00000237008, ENSG00000232675, HOMER2, ALG8, SYNGR3, HDC, TMED7-TICAM2, TNNC2, PGAP2, AL160291.1, ZNF589, MIR141, GTF2A1, MIR887, ENSG00000259080, ENSG00000263551, EPHB6, TMEM100, FBXW10B, TMEM198B,
NHLRC3, AC023669.2, LOC105372705, NAB2, SNHG8, EPHA2, SRRM1P1, NONO, KCND3, BX284668.6, AF111167.1, THUMPD3, AUTS2, SNORA24, TMC6, LINC03100, PTGS2, NOL4L, ZNF770, ING2, UBE2D4, ZNF318, ENSG00000237419, AC011901.1, PASD1,
TTC28-AS1, XRCC2, CELP, RPSAP22, API5, SMIM36, UBOX5, LBR, ENSG00000217862, TPO, ENSG00000279357, ENSG00000235449, ENSG00000267604, LINC02593, ENSG00000231920, GNA14, UQCC6, USP19, MUC15, ENSG00000201458, ANP32BP1, LOC643014, ENSG00000188223, ENSG00000250869, KDM6B,
AC026992.1, MIR3189, TPTE, PRR13, CACNA2D4, AP003119.3, ADGRG7, ROBO2, SEC31A, CHCT1, TRUB2, ENSG00000230982, ENSG00000213328, EMC9, SWI5, DDC, NDUFAF5, AP000350.5, NRP1, SNORD14, POMP, ANKRD31, RPL23AP51, AKAP3, RPL7AP3,
RNU6-446P, MB, NEK8, SEMA6C, PTRH2, ITFG2, ENSG00000237021, AC040936.1, AC015912.3, POP4, ENSG00000277513, ENSG00000227660, GSTCD, ENSG00000255530, NTRK3, AC016735.1, ENSG00000251112, KGD4, CROCCP1, EFCAB9, ERMAP, MYL3, ENC1, VTRNA1-1, TPD52L1,
SRSF4, ENSG00000235910, ENSG00000231942, COMT, LOC124900324, ZNF81, ENSG00000251405, GK2, AL133279.3, DICER1-AS1, SUPT20HL1, ADAM23, ENSG00000256963, UPF2, ANKMY2, ENSG00000256310, POLK, RNU12-2P, USP27X-DT, C5orf46, ENSG00000200966, AC016590.3, SAP25, CRNN, CUTA,
HPS6, BEGAIN, NTS, ENSG00000260093, ENSG00000274259, CSNK2B, FHL1, USP1, AC114488.3, ENSG00000189372, ENSG00000278144, GPM6B, RNPEP, NPEPPS, MEAF6, JAK2, TJP2, LINC02480, SRP68, GM2AP2, SP7, ILKAP, MAGEB2, RNU2-46P, ZNF433-AS1,
ENSG00000242198, AKNAD1, NLRC4, CCNT1, ENSG00000273291, GMFB, UQCRB-AS1, NKG7, SOS2, HOMER1, PRPF6, RNU6-1274P, MLEC, SLC34A1, REEP6, ENSG00000254860, ICAM4, SF3B2, CDK18, PLAGL2, NYAP1, MATR3, LYRM1, AC026358.1, ENSG00000223867,
AL137141.1, MBD3L1, GPA33, LINC02167, DIO2-AS1, PREP-AS1, ENSG00000267624, LINC00471, DMRTB1, BLCAP, WDR90, KARS1, LARP4B-DT, AZIN1, C9orf43, AC011824.4, AC011933.4, MAP2K4P1, ENSG00000260669, PKP1, ENSG00000229220, ENSG00000232916, GALNT3, RPL7AP47, UBE2V1,
MGRN1, SNORD1A, HSPA1B, ENSG00000271784, ENSG00000253383, LOC100420211, CCR4, TCF19, ALDH1A1, SART3, AL161734.1, RN7SL591P, LOC124900257, RNU6-340P, UNCX, ENSG00000184012, SRP19, ENSG00000279235, MRPL15, LAMTOR1, ENSG00000225136, COPZ2, RPS15P7, LINC00578, EEF1A1P3,
CRY2, SLC22A8, HNRNPLL, REPS1, DCTN1-AS1, MIR4718, TPM3P9, LOC100506869, RNU6-502P, NPY2R, ALDH3B1, ENSG00000234136, PVT1, YJU2B, LINC00970, RN7SL563P, LRSAM1, ZNF219, FHL3, ENSG00000231170, RNF149, NDUFAF1, ENSG00000271543, NLGN4X, JMJD4P1,
LINC01783, ADGRV1, PDC-AS1, ZNF225, ADAM10, ENSG00000248515, SNORA36C, MIR15B, RN7SL471P, ITGA1, AC025752.1, CYSLTR1, MYOF, OR7A17, GPR143, AC008494.3, DYNC1I2P1, RNU4-2, KTN1, AC016773.1, ATP1A1, IFT38, AC010809.2, CDH18, GCC1,
ABCA5, AC139530.1, ATG13, ENSG00000278989, PRDM15, EARS2, FLVCR1, CLIP1, MIR6738, LINC01098, ESYT1, ENSG00000224579, NPAS2, TMEM161B, KIF22, LINC00310, SEMA4B, CDK5RAP1, TLE1, SAG, RPS19, ARPC1A, ENSG00000226767, UBALD1, ENSG00000257883,
GRM4, NSD1, AP001619.2, AC003682.1, MIR191, LOC100421126, CFAP298, RPS18P6, RPS11, ENSG00000232059, ENSG00000237194, ENSG00000244009, AC107294.3, HTRA2, MYCBP2, ENSG00000266149, CPNE7, ENSG00000230353, ENSG00000259064, LOC124900410, MIR518A2, LINC01304, CORO2B, ZSCAN9, ENSG00000277826,
ENSG00000276074, ST7L, MT-ND1, LOC124906551, PPA1, TMEM135, ENSG00000227718, ENSG00000259404, LOC124900533, CPSF4, APPL2, MAPK10, TMEM150C, NQO2, TENM2, TBX5, ENSG00000226036, ERP27, ENSG00000233531, FITM2, ASPN, LOC124900210, LINC00336, LINC02125, ENSG00000200832,
LOC124904695, GC, NMT2, MTRF1L, ENSG00000233483, MTR, ZNF528, ANAPC5, EPC1-AS1, NME5, ENSG00000258427, RNU6-1183P, GGT6, WFDC21P, CABYR, SLC22A6, PCSK6, RBBP4, DDX11L17, ENSG00000224669, NOL10, RNU7-30P, ENSG00000264589, AL358613.2, NKIRAS1,
GABRP, ZCCHC7, AL161729.1, SGCG, ENSG00000265818, DPP3, MYOZ2, ACOT8, SEC23A, LINC02218, JPX, ENSG00000218725, ARHGEF26-AS1, AC009065.1, CDS1, MAP4K1, RN7SL309P, ARFGEF1-DT, EEFSEC, ENSG00000279821, IFNL1, RPL34P3, THEM6, CDH23, IGFLR1,
ZNF414, CCDC80, TRIM24, TMEM130, AP006333.1, EPIC1, ZFYVE26, EFCAB6, PTCD3, AC104211.3, MSH2, RNU6-813P, OR7E47P, BCOR, AEBP1, ENSG00000259430, LNCOG, GRIA3
